# sulindac

Organism: Homo sapiens
Source: DSigDB
Evidence: approved drug, ChEMBL activity

Targets (8):
- RXRA (retinoid X receptor alpha)
- CYP2D6 (cytochrome P450 family 2 subfamily D member 6 (gene/pseudogene))
- CYP3A4 (cytochrome P450 family 3 subfamily A member 4)
- CYP2C19 (cytochrome P450 family 2 subfamily C member 19)
- EHMT2 (euchromatic histone lysine methyltransferase 2): Potency 50118.7 nM; Potency 8436.8 nM
- CYP1A2 (cytochrome P450 family 1 subfamily A member 2): AC50 12589.2 nM; AC50 3981.07 nM
- KDM4E (lysine demethylase 4E): Potency 35481.3 nM
- CYP2C9 (cytochrome P450 family 2 subfamily C member 9): Potency 12589.3 nM; AC50 12589.2 nM
